Ectodermal Dysplasia-Syndactyly Syndrome 1
Homo sapiens, Rat Genome Database disease ontology annotations

Identifier: DOID:9002370
Synonyms: EDSS1; NECTIN4-related condition
Parent terms: is a Ectodermal Dysplasia-Syndactyly Syndrome
Evidence codes: IAGP association of genotype and phenotype

Genes annotated directly (1):
- NECTIN4 (nectin cell adhesion molecule 4): IAGP from ClinVar; IAGP from OMIM; IAGP from ClinVar PMID:25741868; 1 more
